Fam73b
Mus musculus, miEAA, miRTarBase mature

microRNAs (2):
mmu-miR-223-3p, mmu-miR-297a-5p
